ZNF543 (zinc finger protein 543)
Homo sapiens, ChEA3 tissue library, upper GI

Content: genes co-expressed with the factor in samples of this tissue

Co-expressed genes (300):
RP11-391L3.5, CTC-559E9.2, SUMO1P4, PHB1P18, RP11-234B24.5, RP11-629B11.4, RP5-824H1.1, RP11-390F4.2, RAB6C-AS1, THSD1, SPIN2A, RP11-1012A1.4, FAM169A, RP11-462L8.2, RPSAP13, OR6K1P, RPS4XP13, DRP2, TCL1B, RP11-307E17.11, RASGEF1B, PBOV1, ZNF793, NDUFB4P11, ST13P6,
RPS4XP10, AC097713.5, ULK4, DESI1, RP11-846F4.6, RPL7P12, TEX9, L1TD1, CCDC197, RP11-389O22.4, PRRX2, IL16, C4orf33, LRRC7, RPL15P21, ERMAP, FGF10, PLEKHG2, FAM197Y3, SUPT20HL2, RPL18P13, FAM197Y7, GLRX, RP11-64K12.1, RP11-44M6.3,
GPATCH4, RPL4P6, PHF10, GLA, RPL7P33, PTGR2, ZNF569, RPL7AP6, AGFG2, ZCCHC24, ZNF728, MRPS31P4, LRRC39, IQCC, VWCE, PPIL4, MEA1, LINC01347, RGS20, EEF1AKMT1, TIPRL, BTG3, TCERG1L, WDR89, MRPL10,
AFF3, TIGD5, RPL23AP49, ALKBH3, RSU1P2, TERF1P5, RPL32, WDR5B, GDPD4, TDH, OR1N2, COPB1, HMGB1P37, SOCS5P2, RPS11P6, TDP2, RP11-158I3.1, DENND6B, CEP44, RPL4P5, RP11-627K11.1, FGFBP3, LRRC43, RCHY1, LHFPL3,
C16orf78, TEX56P, IFNAR1, ATP1A2, NEK11, CHAMP1, RHNO1, GSTA5, LRRC72, RP11-65B23.3, AC139103.1, BBS10, CCDC32, PDXDC2P, PUS3, RP11-299H22.3, RP4-535B20.2, FXYD2, TFCP2, TDRD3, BPI, CFAP61, GSS, RP11-378G13.2, RP11-603B24.1,
IDUA, TADA1, C12orf60, ZSWIM5P1, CCDC141, CTD-2026D20.3, RP13-130D24.1, RPL34P31, BTN2A3P, GLYCTK, L3MBTL2, G2E3, NDUFB5P1, HS3ST5, WASF3, WDR11, UBXN7, KRT18P5, STOM, PDE8B, ULBP1, C4BPA, AC108938.5, RP11-517P14.7, NSFP1,
ZNF277, RP11-214K3.25, HSPD1P8, RP1-95L4.3, OR6M2P, NLK, LMOD2, OFD1, RP11-864G5.1, SPTSSB, ERICH5, NBPF1, KIF13A, SMCO3, LINC00680, RP5-1021I20.4, NPAP1P3, MAP4K2, RPL21P71, GADL1, RP11-384K6.6, USP32P1, RITA1, SH3PXD2A, RPS2P45,
TRPC1, PTPRVP, CWF19L1, PCGF6, RP11-25H11.1, ARHGAP19, MTA3, TMEM242, RP5-1056L3.3, ANO5, ZNF33A, AC007326.1, QTGAL, RBMXL1, WRNIP1, AC093698.1, TUNAR, SNX22, ZNF687, AP000568.2, ECI2, RP5-1063M23.3, SFXN3, SRP72, NUB1,
SYNPR, FAS, MROH9, RP11-302F12.1, LPAR1, ORMDL3, COL19A1, MATR3, OR7E47P, TTC34, ADNP2, ZNF831, ZNF532, LINC03040, SLC12A3, RPL23AP41, RP11-220I1.4, TYW3, GPR3, RPS19, CD209, RTL8B, RP11-577H5.1, ZNF213, PCDH7,
TNK2, DUSP19, LRRC37A11P, RPL3P8, TSLIG3B, NPRL3, ZNF786, AC010646.3, TMEM128, ZNF510, LDB2, DEPTOR, ZNF785, RP11-589M4.4, LRTM3, HACD2, CBX3P2, ANAPC16, RP11-159D12.5, ZHX1, KBTBD6, RIC1, PTCH2, RPH3AL, NUP107,
PLPP6, DPPA2, TMED6, PM20D1, ZCWPW1, DYM, BMPER, PLXDC2, ZNF71, APOLD1, CTD-2311M21.2, WNT9A, TBCAP2, TAS2R10, RP4-640E24.1, RPL7P24, PHYHD1, MRPL52, RPL21P44, RP1-99E18.2, CTD-2116N17.1, RP11-144L1.8, CHRM5, PRRT4, APOBEC4,
RP11-6C10.1, FHIP2A, ZNF350, HOXB6, HSD17B1, RP11-47F1.1, C3orf62, RAB28, HLA-DOA, NOS2, RP11-70F11.2, MEGF10, RP5-890O15.3, RAB38, ZNF18, TAF1, DTX4, RRN3P3, MYL3, EBF4, MED23, AC016739.2, SLC30A5, ANKLE1, BBS7
